GO term: protein localization to cell division site
Species: Schizosaccharomyces pombe
Database: Gene Ontology annotations
Description: A cellular protein localization process in which a protein is transported to, or maintained at, the site of cell division.
Identifier: GO:0072741
Synonyms: protein localisation to cell division site
Parent terms: is a intracellular protein localization
Child terms with annotated genes: protein localization to medial cortex (2); protein localization to actomyosin contractile ring (2)
Aspect: biological process
Evidence codes: IMP mutant phenotype

Genes annotated directly (1):
- ppk11 (PAK-like kinase Ppk11): involved in, IMP (has input pmo25) PMID:20826805

Further genes annotated to more specific terms (4):
for3 cdc12 nak1 pmo25
